# MP:0009675 orthokeratosis

Organism: Mus musculus
Source: Enrichr library MGI Mammalian Phenotype 2017
Set type: genes associated with a phenotype

Genes (10):
Cst6, Dgat2, Flg, Foxp3, Itgb2, Krt2, Lamc2, Lmna, Scd1, Tmem79
